Organism: Ovis aries
Source: singleCellBase
Tissue: Testicle

Markers, PMID 33197070 (4):
- LOC101109865
- SELIL2
- HEMGN (hemogen)
- GLCE (glucuronic acid epimerase)

Cell type: Elongated spermatids, Testicle
Papers: Characterization of sheep spermatogenesis through single-cell RNA sequencing
